Organism: Homo sapiens
Source: Harmonizome dataset GO Molecular Function Annotations
Set type: molecular function
Association: gene-molecular function associations from curated gene annotations
Measurement: association by literature curation

Genes (42):
GARS1 RARS2 SARS1 AARS1 IARS2 DARS2 RARS1 DALRD3 CARS2 NARS1 MARS2 FARSB YARS2 FDXACB1 FARS2 AARS2 QARS LRRC47 TARS3 PARS2 VARS2 TARS2 KARS1 DARS1 TARS1
AIMP1 CARS1 VARS1 SARS2 FARSA EARS2 WARS1 NARS2 MARS1 LARS1 HARS2 YARS1 IARS1 HARS1 WARS2 LARS2 EPRS1

Set: ligase activity, forming aminoacyl-trna and related compounds
Catalysis of the joining of an amino acid and a nucleic acid (usually tRNA) or poly(ribitol phosphate), with the concomitant hydrolysis of the diphosphate bond in ATP or a similar triphosphate. The reaction forms an aminoacyl-tRNA or a related compound. (Gene Ontology, GO_0016876)
Link: http://amigo.geneontology.org/amigo/term/GO:0016876
